Gene list: concentric
Species: Homo sapiens
Database: Harmonizome dataset GeneRIF Biological Term Annotations
Set type: biological term
Association: gene-biological term associations from literature-supported statements describing functions of genes
Measurement: association by literature curation

Genes (28):
- MGMT (O-6-methylguanine-DNA methyltransferase)
- ADRB2 (adrenoceptor beta 2)
- GH1 (growth hormone 1)
- SDC4 (syndecan 4)
- PPP3CA (protein phosphatase 3 catalytic subunit alpha)
- GNB3 (G protein subunit beta 3)
- NFATC4 (nuclear factor of activated T cells 4)
- SERPIND1 (serpin family D member 1)
- ADRB3 (adrenoceptor beta 3)
- NPPA (natriuretic peptide A)
- NR2E3 (nuclear receptor subfamily 2 group E member 3)
- IMPG1 (interphotoreceptor matrix proteoglycan 1)
- CYP11B2 (cytochrome P450 family 11 subfamily B member 2)
- CAPN1 (calpain 1)
- CST3 (cystatin C)
- TNFRSF11B (TNF receptor superfamily member 11b)
- CAST (calpastatin)
- EDN1 (endothelin 1)
- SLC6A1 (solute carrier family 6 member 1)
- MMP2 (matrix metallopeptidase 2)
- NPPB (natriuretic peptide B)
- AQP4 (aquaporin 4)
- NOTCH3 (notch receptor 3)
- ACE (angiotensin I converting enzyme)
- CAPN3 (calpain 3)
- AGT (angiotensinogen)
- CANX (calnexin)
- HEG1 (heart development protein with EGF like domains 1)
